Relations of Homo sapiens PDHA2 in MSigDB transcription factor motif sets, through Pathway Commons

PDHA2 has its expression controlled by GATA1; GATA3; MAFG; MECOM; MEIS1; NKX2-1; NR3C1; PAX2; REPIN1; ZEB1.